Phenotype: resistance to chemicals: increased (diazaborine)
Species: Saccharomyces cerevisiae S288C
Database: Saccharomyces Genome Database phenotype annotations
Parent terms: is a resistance to chemicals: increased

Genes whose perturbation gives this phenotype (4):
- YCF1 (ATP-binding cassette glutathione S-conjugate transporter YCF1): overexpression, classical genetics PMID:10903515
- YAP1 (DNA-binding transcription factor YAP1): gain of function, classical genetics PMID:10903515; overexpression, classical genetics PMID:10903515
- AFG2 (AAA family ATPase AFG2): reduction of function, classical genetics PMID:9341149; reduction of function, classical genetics, YPD | permissive temperature (30°C) PMID:34108481
- FLR1 (Flr1p): overexpression, classical genetics PMID:10903515
